Organism: Xenopus laevis
Source: Alliance of Genome Resources disease annotations
Evidence codes: IEA electronic annotation

Associated genes (2):
- bag3.L (BAG cochaperone 3 L homeolog): implicated via orthology, IEA based on BAG3 (Hsa)
- bag3.S (BAG cochaperone 3 S homeolog): implicated via orthology, IEA based on BAG3 (Hsa)

Disease: myofibrillar myopathy 6
A myofibrillar myopathy that is characterized by onset in the first decade of progressive generalized and proximal muscle weakness, respiratory insufficiency, cardiomyopathy, and skeletal deformities related to muscle weakness and that has material basis in heterozygous mutation in the BAG3 gene on chromosome 10q26.
Identifier: DOID:0080097
Synonyms: BAG3-related myofibrillar myopathy; MFM6
Parent terms: is a autosomal dominant disease; is a myofibrillar myopathy
